positive regulation of ARF protein signal transduction
Rattus norvegicus, Gene Ontology annotations

Any process that activates or increases the frequency, rate or extent of ARF protein signal transduction.

Identifier: GO:0032014
Synonyms: up regulation of ARF protein signal transduction; up-regulation of ARF protein signal transduction; upregulation of ARF protein signal transduction
Parent terms: is a regulation of ARF protein signal transduction; is a positive regulation of small GTPase mediated signal transduction
Regulates: positively regulates ARF protein signal transduction
Aspect: biological process
Evidence codes: IEA electronic annotation; ISO sequence orthology

Genes annotated directly (3):
- AABR07031491.2: involved in, IEA
- Map4k4 (mitogen-activated protein kinase kinase kinase kinase 4): involved in, ISO
- Mapre2 (microtubule-associated protein, RP/EB family, member 2): involved in, IEA; ISO
